# Erythrocytes, Embryonic stem cells

Organism: Homo sapiens
Source: singleCellBase
Tissue: Embryonic stem cells

Markers, PMID 33152263 (1):
- GYPA (glycophorin A (MNS blood group))

Markers, PMID 32946788 (1):
GYPA

Papers: Defifining the Teratoma as a Model for Multi-lineage Human Development | Multi-layered Spatial Transcriptomics Identify Secretory Factors Promoting Human Hematopoietic Stem Cell Development
